Phenotype: abnormal cell nucleus count
Species: Mus musculus
Database: Mouse Genome Informatics, Mammalian Phenotype annotations of single-gene genotypes
Description: absent or greater than one nuclei present per cell body when one is expected; often due to failed cytokinesis or events leading to apoptosis
Identifier: MP:0003706
Parent terms: is a abnormal cell nucleus morphology
Child terms with annotated genes: increased cell nucleus count (16)

Genes whose perturbation gives this phenotype (3):
- Birc5 (baculoviral IAP repeat-containing 5): Birc5<tm1Vaux>/Birc5<tm1Vaux> PMID:11084331
- Cdk1 (cyclin dependent kinase 1): Cdk1<tm2.2Kald>/Cdk1<tm2.2Kald> PMID:22355113
- Noc3l (NOC3 like DNA replication regulator): Noc3l<tm1Maim>/Noc3l<tm1Maim> PMID:23886952

Further genes annotated to more specific terms (15):
Ctnnd1 Glrx3 Slc4a1 Spart Pfn1 Daxx Katnb1 Nsmce2 Nek7 Lats2 Aurkb Cdca8 Fzr1 Cep55 Ttyh1
